Organism: Homo sapiens
Source: miEAA, GO Annotations indirect mature

microRNAs (180):
hsa-miR-19b-3p, hsa-miR-4303, hsa-miR-3145-3p, hsa-miR-519d-5p, hsa-miR-6847-3p, hsa-miR-4677-3p, hsa-miR-3646, hsa-miR-137-3p, hsa-miR-6800-3p, hsa-miR-548ar-5p, hsa-miR-642a-5p, hsa-miR-629-3p, hsa-miR-3126-3p, hsa-miR-4673, hsa-miR-4500, hsa-miR-301b-3p, hsa-miR-301a-3p, hsa-miR-1304-3p, hsa-miR-4649-3p, hsa-miR-564, hsa-miR-761, hsa-miR-186-5p, hsa-miR-26b-5p, hsa-miR-214-3p, hsa-miR-4753-5p,
hsa-miR-548ab, hsa-miR-7977, hsa-miR-5692a, hsa-miR-1914-5p, hsa-let-7d-5p, hsa-miR-548b-5p, hsa-miR-548i, hsa-miR-548h-5p, hsa-miR-195-5p, hsa-miR-3152-5p, hsa-miR-4269, hsa-miR-548ad-5p, hsa-miR-8064, hsa-miR-875-5p, hsa-miR-4671-3p, hsa-miR-615-3p, hsa-miR-7705, hsa-miR-548bb-5p, hsa-miR-2681-5p, hsa-miR-16-5p, hsa-miR-548l, hsa-let-7b-5p, hsa-miR-4777-3p, hsa-miR-369-3p, hsa-miR-802,
hsa-miR-222-5p, hsa-miR-4451, hsa-miR-4666a-5p, hsa-miR-454-3p, hsa-miR-19a-3p, hsa-miR-548as-5p, hsa-let-7g-5p, hsa-miR-329-5p, hsa-miR-6764-3p, hsa-let-7c-5p, hsa-miR-4713-5p, hsa-miR-548c-5p, hsa-miR-5571-5p, hsa-miR-1468-3p, hsa-miR-548j-5p, hsa-miR-548d-5p, hsa-miR-23a-3p, hsa-miR-548v, hsa-miR-548ay-5p, hsa-miR-6737-3p, hsa-miR-548ap-5p, hsa-miR-6715b-5p, hsa-miR-8058, hsa-miR-6811-3p, hsa-miR-6836-3p,
hsa-miR-548p, hsa-miR-527, hsa-miR-30a-5p, hsa-miR-24-3p, hsa-miR-6892-5p, hsa-miR-5008-3p, hsa-miR-379-5p, hsa-miR-4475, hsa-miR-4799-3p, hsa-miR-16-1-3p, hsa-miR-424-5p, hsa-miR-130b-3p, hsa-let-7a-5p, hsa-miR-506-5p, hsa-miR-548w, hsa-miR-4650-3p, hsa-miR-4295, hsa-miR-4755-3p, hsa-miR-3163, hsa-miR-548am-5p, hsa-miR-4719, hsa-miR-6868-5p, hsa-miR-202-3p, hsa-miR-7856-5p, hsa-miR-3622a-5p,
hsa-miR-4469, hsa-miR-103a-3p, hsa-miR-6074, hsa-miR-3666, hsa-miR-7113-3p, hsa-miR-548a-5p, hsa-miR-4477b, hsa-miR-15b-5p, hsa-miR-548aq-5p, hsa-miR-107, hsa-miR-3935, hsa-miR-3128, hsa-miR-548av-5p, hsa-miR-3613-3p, hsa-miR-1-3p, hsa-miR-548ae-5p, hsa-miR-4774-5p, hsa-miR-8063, hsa-miR-892c-5p, hsa-miR-98-5p, hsa-miR-4458, hsa-miR-214-5p, hsa-miR-375-3p, hsa-miR-6838-5p, hsa-miR-330-3p,
hsa-miR-548au-5p, hsa-miR-4284, hsa-miR-548o-5p, hsa-miR-6514-3p, hsa-let-7f-5p, hsa-miR-4287, hsa-miR-3662, hsa-miR-6892-3p, hsa-let-7i-5p, hsa-miR-6824-3p, hsa-miR-4668-5p, hsa-miR-2053, hsa-miR-4470, hsa-miR-4685-3p, hsa-miR-187-5p, hsa-miR-15a-5p, hsa-miR-559, hsa-miR-4720-5p, hsa-miR-6867-3p, hsa-miR-548ah-5p, hsa-miR-5584-5p, hsa-miR-3148, hsa-miR-130a-3p, hsa-miR-339-5p, hsa-miR-3529-5p,
hsa-miR-221-3p, hsa-miR-7848-3p, hsa-let-7e-5p, hsa-miR-548k, hsa-miR-369-5p, hsa-miR-2276-5p, hsa-miR-4645-5p, hsa-miR-4490, hsa-miR-8054, hsa-miR-222-3p, hsa-miR-518a-5p, hsa-miR-548y, hsa-miR-6890-3p, hsa-miR-569, hsa-miR-7162-3p, hsa-miR-3619-5p, hsa-miR-497-5p, hsa-miR-4680-5p, hsa-miR-548ak, hsa-miR-3609, hsa-miR-4291, hsa-miR-5585-3p, hsa-miR-5588-5p, hsa-miR-7157-3p, hsa-miR-5009-5p,
hsa-miR-7852-3p, hsa-miR-922, hsa-miR-4714-3p, hsa-miR-3177-5p, hsa-miR-4328

microRNA set: platelet-activating factor acetyltransferase activity (GO:0047179)
